Organism: Rattus norvegicus
Source: miEAA, miRWalk GO mature

microRNAs (11):
- rno-miR-29b-3p
- rno-miR-1-3p
- rno-miR-124-3p
- rno-miR-15b-5p
- rno-miR-122-5p
- rno-miR-30d-5p
- rno-miR-30a-5p
- rno-miR-30c-5p
- rno-miR-30b-5p
- rno-miR-30e-5p
- rno-miR-16-5p

microRNA set: GO0002020 protease binding
